mitotic nuclear membrane disassembly
Sus scrofa, Gene Ontology annotations

The mitotic cell cycle process in which the controlled partial or complete breakdown of the nuclear membranes during occurs during mitosis.

Identifier: GO:0007077
Synonyms: mitotic nuclear envelope breakdown
Parent terms: is a nuclear membrane disassembly; is a mitotic cell cycle process
Aspect: biological process
Evidence codes: IEA electronic annotation

Genes annotated directly (2):
- CDK1 (cyclin dependent kinase 1): involved in, IEA
- DCTN1 (dynactin subunit 1): involved in, IEA
